# glucuronate-1-phosphate uridylyltransferase activity

Organism: Arabidopsis thaliana
Source: Gene Ontology annotations
Aspect: molecular function
Evidence codes: IDA direct assay

Catalysis of the reaction: 1-phospho-alpha-D-glucuronate + UTP = diphosphate + UDP-alpha-D-glucuronate.

Genes annotated directly (1):
- USP (UDP-sugar pyrophosphorylase): enables, IDA PMID:17341835

Identifier: GO:0047350
Synonyms: UTP:glucuronate-1-phosphate uridylyltransferase activity
Parent terms: is a uridylyltransferase activity
